microRNA set: Gm14005
Species: Mus musculus
Database: miEAA, NPInter mature

microRNAs (7):
- mmu-miR-1224-5p
- mmu-miR-142a-3p
- mmu-miR-188-5p
- mmu-miR-433-3p
- mmu-miR-5624-3p
- mmu-miR-6540-5p
- mmu-miR-7061-3p
